Organism: Homo sapiens
Source: GTRD 20.06 (part 1 of 4)
Method: at least one ChIP-seq meta-cluster of the factor in the promoter, -1000 to +100 bp from the transcription start site

Bound genes (12003):
C14orf93, ENSG00000232445, LOC100421257, TVP23C-CDRT4, CATSPERG, EXD2, ANKIB1, SMAD5, ENSG00000270084, ENSG00000232504, ANKRA2, TCF19, ZNF343, ZNF263, MCRIP1, RGS3, AFMID, TMEM45A, MRPL17, ARHGEF28, TPRKB, ENSG00000261147, NPAT, PLCB4, EIF4A2,
CCDC163, OGT, SBNO1, MIR4754, PACSIN3, WRAP73, DUSP18, SAXO1, SHPK, MDP1, ZNF546, PSPC1, EYA4, SSBP1, ENSG00000264772, EPHB2, FOSL1, UQCRC2, ZNF425, ATXN2L, DNAAF9, ACOT2, MPC2, DMTF1, RIPOR1,
ENSG00000215158, MED28-DT, ENSG00000267416, TUBB1, MAPKAPK3, PBX1, TRMT13, SLC66A1, CEP83, ATP11B, ACAD10, ENSG00000254616, TMX3, LPIN3, GRPEL1, PSTK, USP53, NDUFAF1, LOC124900430, RPL23AP8, C9orf72, ENSG00000277108, ZNF254, SNORD58B, CEP350,
LINC00863, TPGS2, ENSG00000223725, ENSG00000272192, ADRA1B, MSH2, LOC105376060, NPHP3-AS1, ROCK2, SVIP, RAE1, NIP7, CCDC47, AP3S2, TSHR, VCPKMT, FAM151B, SERPINB6, PRPF39, TEFM, ENSG00000280671, SMPD1, SLC35A3, AC009065.1, PNO1,
LMBR1, PHRF1, RRM2, ENSG00000255872, PLEKHA2, CDCA3, GGA3, WDR62, PBRM1, TMEM147, PRMT1, ABCB9, BDNF-AS, RFC2, VN1R106P, TUBB2A, DDX24, SUGT1-DT, OSTF1, VAT1, ENSG00000272931, APPBP2, RPL13A, CAPRIN2, NDUFA6-DT,
H2AC20, MTG1, CTBP2, HNRNPH1, CNKSR2, CCDC170, PARL, ATF7, UQCRB, CDK2AP1, FN3KRP, RASSF4, SEMA4A, OLFML2B, AP003419.2, RNY1, GATA6, BTBD1, LETM1, STEAP2, ENSG00000275294, CCDC24, NUSAP1, VPS13B-DT, WNK1,
TNKS2, SLC16A6, AMZ2P1, MYO7A, ESR2, CARHSP1, MIR378D2HG, CFAP210, ADNP, COQ10B, ENSG00000267001, RPS25, ENSG00000258675, KCNN3, ZFAT, OCEL1, STAT2, ENSG00000280734, ENSG00000270876, CHUK, GBA2, SACK1D, ULBP3, AS3MT, SLC35B3,
SAP30, SFT2D1, SIAH2, EMG1-1, GOLIM4, NXF1, AL121906.1, HMGCLL1, ELF1, HMGA1, SLC19A2, ADAM23, PRPS1, C1QTNF8, NOS3, AP1S1, ATF3, LOC105369167, CRK, SLC25A44, ZNF414, DGKA, CYFIP1, AKAP1-DT, CCDC87,
MED15, SNX30-DT, SYNRG, MAP4K4, ANKRD33B, MRPS34, CDKN2B-AS1, MKNK2, ZFTRAF1, SOCS3-DT, BOLA3-DT, MIR4674, EN2-DT, ID3, SELENOOLP, BTNL12P, TP53INP1, INO80C, ENSG00000272057, RADX, B3GALT9, TM9SF3, FAM21EP, CRACR2B, DUSP16,
LOC105372430, FTH1P10, GPRASP1, AMOTL1, ARRDC1, ZNF346, NUP85, GARS1, CANX, ENSG00000245910, LIN7C, PRELID3B, ZNF653, GINS4, PPM1D, MIER1, ENSG00000268870, FBXO34-AS1, PPIF, ZNF696, FILIP1L, EML4, PEAK3, SNRPA1, RNF139,
TMEM60, ZNF713, ABTB2, AHCTF1, AP5B1, ANK3, AC098850.2, TTC23, KLF7, NPW, LYRM1, MCCC1, MLXIP, SSNA1, MRPL44, RER1, LRP3, COXFA4, WDR13, UBE2W, PRPS2, MRPS7, PRR14L, GALK2, RAD50,
PTPN1, DAG1, AC110285.2, DHX15, SAMD13, ESRRB, SSR3, ENSG00000259088, SUN2, RAD17, DENND2C, GPR155, ENSG00000256566, MIR6853, NHERF1, ARFRP1, DPAGT1, PTMS, ZFP37, SLC17A5, GRHL3, PAFAH1B2, MTLN, NAT14, MYH9,
EIF4G1, SNX29, NDUFB11, ZNF319, MRPS25, LINC01962, RNA5SP174, PIK3C2B, ENSG00000257488, DOHH, CCNT1, RBBP8, UQCC4, COPS9, PPP1R12C, HOXA10, FBXL2, ENSG00000257252, RACGAP1, TAF6, NDUFS6, CNNM4, SMO, RERE, MTHFD2,
ARID4B, PCGF3-AS1, RPGRIP1, GPR160, FUCA1, ENSG00000260342, ZNF821, ENSG00000275948, ECI1-AS1, LINC01159, TMEM268, TLR5, PSME2, CLNS1A, MPHOSPH6, WDR11-DT, LYN, ACSF2, RDH11, NCOA5, ENSG00000251396, ADGRL1-AS1, AC005696.1, AC211433.2, CFAP119,
ZFHX3-AS1, SPATA2, TBX2, GABARAPL2, GALNT7, CCT6P1, RHBDD3, FGFR1, LRCH1, BAK1, LINC02709, SNTB1, POMT2, PSKH1, SLC9A3-OT1, ZNF221, PCDH10, HLA-L, TMEM243, ANKRD18B, PRDM4, ABHD14B, RNU6-387P, ENSG00000214347, FSD1L,
SREK1IP1, PLA2G4E-AS1, FAM107B, ERC1, IDH1, UBALD1, DPP4, TMEM250, DAPK3, BBIP1, ZNF771, NEDD8, AC017104.1, RALB, AL133410.2, ENSG00000262304, TMEM50B, DDIT4L, ENSG00000258311, SNORD4B, FICD, ADSL, MIR5087, LYRM4, MPHOSPH8,
IFT74, TJAP1, IRF3, PPHLN1, RORA-AS1, RAB4A-AS1, PEA15, AUNIP, GOT1, DCTPP1, ENSG00000279031, LOC102723324, FUS, ENSG00000254762, MAPK8IP2, MCM8-AS1, PSMD4, METRNL, SETD9, ZNF25, ARSB, FBXO48, SPATA21, HNRNPH2, PITPNA-AS1,
GAS2, HSD11B1-AS1, FIP1L1, SELENOP, PAIP2, VPS4A, NUP155, PLVAP, PCLAF, RAET1K, ENSG00000273734, MANBAL, FAM151B-DT, FAM234A, STIM1-AS1, ENSG00000232480, CPEB4, STK32C, MIR7845, ICMT-DT, DHDH, ZYX, PIN1-DT, AC093503.2, PSMD14,
STX11, AC027644.3, MSX2, PKIG, DCP2, AC009126.1, GPT2, NOP16, SPG11, DPP7, TMEM220-AS1, ABHD14A, POLR3K, NSMCE2, EIF1B, COL6A2, CCDC157, PRDM11, ENSG00000230555, NMU, HMG20A, CIRBP, ABCC3, TDH-AS1, CYB561A3,
DCUN1D5, CWF19L1, ENSG00000273184, SPA17, ENSG00000231170, FADS2, ZNF829, FAM86KP, ENSG00000231881, RXRA, MTA1, CNOT11, NAF1, LHPP, ABL1, RICTOR, CENPU, UCHL1, FZD1, P3H4, ZNF598, BLOC1S6, ENSG00000239569, ZNF675, HJURP,
BPNT1, RANBP9, PHKB, SCAMP1-AS1, ENTPD1-AS1, SLC61A1, RPL7L1, C21orf58, THUMPD3-AS1, CFAP20, GLTP, EIF2AK3, LOC124902280, STMN3, FBXW8, CHAT, NGDN, ENSG00000272741, MYO1A, P3H3, ENSG00000267299, UPP2, ENSG00000254027, AC024575.1, HNRNPC,
ST13P12, CASD1, SNORD60, CHN1, OTULIN, ZRANB2-DT, HOMEZ, TEX261, AC012615.1, FBXO41, CRADD, CEMP1, RHBDL1, UBR7, ACTR3C, SAMD15, ADCK1, ORAI1, THBS3-AS1, FAM20A, SHC1, UBA2, AGBL5-AS1, PCOLCE-AS1, COLGALT1,
MIR659, AC009309.1, SSR4, ENSG00000231304, AVL9, NFU1, SRGAP3, TMPO, OPN3, CBX6, SLC25A19, KIF11, AL160291.1, RBM48, PPP1R2, ENSG00000271857, PDLIM5, ORC3, VTI1B, INTS7, TMEM106B, PLCL2, NLE1, NME1-NME2, EZR,
SLC15A3, ENSG00000227492, PELI1, MANBA, PRKCH, AK1, RDH10, AFF4, PSMB7, DNAJB12, LINC01637, TRAPPC5, ENSG00000258653, PCDH7, HERC3, AC020934.2, CTSO, SMIM19, TPM4, SNHG5, ENSG00000253882, TRAK2, POFUT3, KPNA4, CUTC,
ENSG00000180071, SLC37A4, SRP72, SNORD33, KRTCAP3, TDRKH, DCPH1, HNRNPAB, LGR5, DTD1, CDKN2D, DHRS12, EPHB1, RUVBL1, HDAC7, SLC9A2, AC145207.2, ENSG00000256206, ZNF511-PRAP1, DOLPP1, USP8, AL604028.1, SCRN2, CHST8, LRRC51,
APAF1, PGD, MIR1302-3, SAMHD1, DKC1, JMJD6, UBE2Z, AC005329.3, BMP8A, SPPL3, CCDC40, ENSG00000255517, ZNF225, RFX5, ODAD4, DIXDC1, MCRS1, FKBP10, TRAPPC8, STK3, ZNF747-DT, ZC2HC1A, MARCHF6-DT, TTC38, ENSG00000203761,
CEP85, RIOX1, EEF1A2, EML2, SMIM20, CSRNP2, RANBP3, NVL, LNPEP, GATB, RARG, PPP3CB-AS1, MTIF2, DYNLT1, ZNF776, RFC3, ZNF443, ARF4, LATS1, MRPL10, NPM1, ARAF, ENSG00000253477, DNAJB11, MAPK9-DT,
LZIC, PRDX4, SLCO4A1, ARHGEF11, STUB1, PPP4R3B, TBCD, ENSG00000167807, RRP9, PIERCE1, ACOT7, POLA2, ENSG00000255432, ZNF654, ZMYND11, ENSG00000267121, ABHD5, ZFHX2, ZNF280B, RNF11, CEP295, STARD9, PGK1, KLRG1, CLEC16A,
SSC4D, HLCS, PHTF2, COX5A, FAM222A, GPR176-DT, AL591845.1, TCEA2, HAUS2, OBI1, NAPB, UBE3D, BRIP1, AC147067.1, DNAJC14, ENSG00000242242, MLLT10, TMEM178B, PDE4A, RAB1B, PIP4K2B, PRKCZ-DT, AC073896.4, RPL37, GTF3C3,
ERMP1, ZNF816-ZNF321P, TMEM80, RMP24, ENSG00000261575, SESN1, C22orf39, CHKA, STX12, METTL5, ATAD3A, PNPLA3, HCG25, RAB5B, CNST, BRF1, CCDC125, ENSG00000267110, AP003559.1, ANO6, ELOA, TPRA1, RAB11FIP3, ENSG00000144455, AC100778.3,
SLC38A11, PARK7, SFR1, CACNG6, NOL7, RELT, PACSIN2, ENSG00000267952, CDK5RAP3, SMYD2, WDR18, CSRP2, ZNF410, MRPL4, ST3GAL2, FAM149B1, SPATA7, ENSG00000272277, MSI1, CFL1P1, CPA5, HDAC4-AS1, SMIM10L1, ZWILCH, CASP8AP2,
UXS1, SLC1A3, HAND2, ZC3H18, KLHL11, CHD7, ATP10D, ZIC3, TM2D1, EFTUD2, CAMSAP1, PKD2, SPOCK3, MISFA, PRPF4, NSD3, RBM42, HEATR3, LIF, ENSG00000266904, TOLLIP-DT, MRPS22, ZNF674-AS1, TMEM126A, MRPL3,
FBXL17, NEFL, TENT2, AL645608.4, LONP1, STOX2, LINC01018, ENSG00000259984, DORIP1, PPCDC, DENND3, RBM10, GPR39, DEAF1, RCC2, CCNB1IP1, TRIAP1, TXNDC16, MANSC1, ZNF620, COTL1, HOXC6, CCDC150, RRP7A, NEURL1B,
MPND, MCPH1-DT, PSTPIP2, HLA-DMA, PLRG1, PPP1R26-AS1, ZNF599, CWH43, NUP42, MIR762HG, HELB, CYP51A1-AS1, GTPBP1, PIAS2, ZNF594, PLSCR1, PRLHR, ENSG00000224616, ZFAND2A-DT, RMDN3, ENSG00000225808, ENSG00000276087, POC5, ENSG00000275069, CIAO3,
RIOK2, NOP2, NDUFV2, GNPAT, ZNF564, SSU72, COX7B, RPS4X, PHAF1, RAB8B, YY1, PLEKHH2, PTGES3L-AARSD1, EXOSC6, PLSCR4, RIF1, FTSJ3, ARMC8, PRDX1, RFXANK, NUP43, FAM120A, MIR210HG, RPS20, ZNF345,
LEAP2, AURKB, ABCB10, MIR1289-1, SLC25A35, EARS2, PIGO, NOVA2, S100A16, ANKRD46, PPIA, OSBPL3, LINC02321, AL020997.2, RAB2B, SP6, IRF2-DT, ENSG00000139323, PSMD11, TAF9B, RN7SL824P, AC243829.1, GTF2IRD1P1, UBE2O, ZCCHC9,
ZNF530, ZNF774, HOMER3, SCMH1, ANKHD1, AC002401.1, AL158211.3, RANBP3-DT, RPS6KB2, PDCD10, RMND5B, SKIL, MIOS, RNF135, DAAM1, ATL1, CERS6, ENSG00000239523, COX7C, TGS1, FOXI3, GNPTG, VAPB, HSPA5, B4GALT7,
AP1B1, TSR3, SMC3, GMDS-DT, SNRPA, RANBP17, ARFIP1, HOXA4, SHE, ENSG00000272145, UBC, ENSG00000203321, RBL1, PPAT, TCAF1, TRMT10C, RASAL2-AS1, PLOD1, KIAA1143, RHOA, JAG1, DLEU2, METAP1D, ZFAND1, IMMP2L,
HDAC9, MICOS10, ELP2, WDR41, FBXL4, STOML1, ADD2, SPIRE2, FNDC11, CENPC, TERB1, ATP5PO, AC068385.1, SNX6, FBXO46, AC010997.3, SDHC, CENPV, UNKL, TERF2, ENSG00000272663, PIGU, ENSG00000268790, CCDC83, TAF13,
ZNF14, KLHL18, TCP1, EEF1A1P23, MIPEP, PAFAH1B1, FAABTP, ENSG00000259843, RNU6-900P, RPS17, ENSG00000256632, RIBC1, HBM, ENSG00000282836, ARFIP2, PLPBP, SIRT3, C15orf61, SDHAF3, TSC1, SRRM2-AS1, TRIM41, PSMD8, RPS6KA1, TAF15,
ACACB, TAFAZZIN, EEF1E1, MRPL15, AC020910.5, DHCR7, IPO11, CCDC92, NUP37, NIM1K, ZSCAN25, LEO1, UQCC2, AC105046.1, TPI1, WSB2, AL031432.3, PIWIL4-AS1, ZNF691-DT, NEK1, ENSG00000176912, ENSG00000226838, PTPN14, NKRF, SKA2,
SPRED1, CCDC102B, ENSG00000204860, AC069213.1, CEP290, UBE2B, SRD5A1, SPAG9, MERTK, THAP5, DNAJA2-DT, GOLGB1, DCAF16, CICP12, PMP22, TARS1, C2orf92, PPP1R12A, PMPCA, ENSG00000226853, AC067750.1, SLX9, AC231533.1, LDLR, GNAZ,
IL12A-AS1, PPAN, FAM86GP, RNF40, GNPDA2, IGFBP6, ZNF106, AC026803.2, ABHD16A, CACTIN, SH3BP2, ENSG00000282840, ZSCAN29, CFDP1, TSC2, RBPMS, ZNF354B, ZBTB18, EPM2A, AC001226.1, ZNF783, PLSCR3, EBF3, BANF1, ICE2,
TRA2A, HAUS7, TAF2, KLF13, CRYZL1, ZNF551, MED25, TMEM256, DCAF11, DNTTIP2, TMEM69, TRRAP, CSNK1A1, SORBS3, CIB2, PPP1CC, ZNF280C, POLH, ENSG00000249898, IL15, NAT10, ATP13A3, AC011815.1, RPS15, PLEKHF1,
ENSG00000254779, MIR4522, RPS13, ENSG00000233008, NORAD, LNP1, ACOT13, SHROOM3, SUOX, SRCAP, TEX22, ANKAR, TFB1M, KCNQ2, OSER1, ATF7IP2, DSTYK, AC103702.1, NADK, MPZL3, AD000671.3, CLCN2, BMPR2, MBD3, CCDC66,
ZNF714, HIP1, INKA2-AS1, RNF152, NEDD1, ZCCHC4, VPS45, ENSG00000269921, CLK1, SIN3A, NAGA, AC097639.1, ZBTB49, EBNA1BP2, RNF121, RSBN1L, OTUD4, SPAG7, GTF2A1, ARL15, ENSG00000004866, TRIM52, HAGH, NELFCD, ENSG00000227295,
ARL4D, ATP6V1G2-DDX39B, MTERF4, ENSG00000271099, GALNTL6, ENSG00000249572, KLHL2, H1-2, NAE1, FBXL5, ZNF205, ACKR2, SNU13, ADAT1, TRIM2, MASTL, PPP2R3A, GTF3C5, AL023881.1, RNF126, STK4-DT, PEDS1, ENSG00000263020, ZBTB1, PROSER1,
EIF2S3, LINC03235, AMBRA1, HOOK1, RWDD1, HSPA8, EEF1D, AP3M2, SATB1, ENSG00000230695, UNC5C, MT-TF, ARL4A, NKILA, DHRS4-AS1, PRR15L, GEMIN5, AL137009.1, VIRMA-DT, HOOK2, IFI30, CCDC137, NPC2, LOC105369147, CLASRP,
PRMT2IP, WASHC4, PAPOLG, PRKAR1A, CNOT10, ENSG00000272647, ZNF160, DCTN5, AC012313.9, CHD1L, LRP11, ACTR3B, CHD1, ENSG00000227540, KRABD5, C16orf95-DT, GGNBP2, CCSER2, ZNF570, METTL17, ENSG00000223635, BBS9, RNF111, MIR4727, ESD,
EPHB3, NR4A3, PCK2, NDUFA2, CSTF2, DHX29, DDX3X, DRC8, MCM8, URGCP, HIC1, MARCHF7, LOC105372435, MDC1, ZNF57, SYF2, AKT1, SUMF2, PRSS27, KAT2A, ENSG00000251161, TCHP, ENSG00000260281, RBM47, C1orf35,
EXOSC7, GALNT1, GALK1, NONO, MYOM2, ARHGAP31, ENSG00000232298, ERRFI1, AL158151.3, ENSG00000271888, SKIDA1, CSAD, RAG1, JUP, ENSG00000256594, REX1BD, TBXAS1, OSBPL9, ENOSF1, FHDC1, AL358933.1, ENSG00000266036, C11orf24, MCM9, SECISBP2,
FADD, KAT8, ADM, FTL, CKAP5, CNOT4, COQ9, CIAO2A, AL138831.2, AC058791.1, C2orf42, UBE2D3, HMGCL, MMP16, NUDCD2, MRPS31P5, KLF14, HADH, TMCC1, IFT27, FGF18, AC078929.1, GOLGA4, ISG20L2, AC233992.3,
USP20, AP006621.4, MYG1, EIF4A1, AP001107.6, JRKL, NFKB2, SLC60A2, ILKAP, CMPK1, TMEM254, REPIN1, ZDHHC20, MEMO1, CDC14A, FAM174A, ZSCAN32, ZNF264, PXMP2, PSMC4, IRX3, TIGD6, UFD1, COMMD3-BMI1, SAR1A,
SMCHD1, PLAT, PELI2, PDK1, ZNF200, SLC39A3, USP15, ENSG00000270316, TMEM38A, PRORSD1P, PIGO-AS1, PARD6A, MOSPD1, ENSG00000271361, GTF2H5, SDR39U1, CAMLG, RYK, GBA1, ITCH, CDC42SE2, BLTP1, TMED5, KDM1B, SLC25A3,
ARMC3, AMD1, TREX2, CKLF, CARS1, ALAS1, REEP4, ACTN1-DT, ZNF273, ANLN, CSTF1, HOXA6, APLP2, FOXD3, ANXA6, TMED7, COX4I1, AC243571.2, LYPLA2, PFKFB2, AC139887.1, ADK, ETNK2, CHAC2, MRPL50,
ENSG00000250900, FANCD2, IRAK2, TMEM63B, HSPD1, ENSG00000245904, AC007292.2, AP3D1, HSD11B1L, CEP135, CCNH, CDIP1, CCDC43, RPL21, ENSG00000230185, MIR6089, AC087752.3, TPPP, PMPCB, ENSG00000249249, FNDC3B, RNF139-DT, DDRGK1, ENSG00000265179, MIR6889,
ENSG00000200084, ENSG00000235214, EMC8, ALDOC, KAT6A, NELFB, AC084082.1, NOLC1, EIF2S2, CLEC4OP, ZNF8, AL355297.2, FBXO30, ENSG00000258457, ZBTB6, ZBTB35, PRRT3-AS1, SCYL2, PANK1-AS1, ENSG00000269749, ZNF852, PPP1R15B, ZNF772, SH2B2, SLC39A1,
QPCTL, BLTP3B, SLC6A15, ZNF670-ZNF695, MIX23, HAUS6, CNOT8, TOX4, RABGGTB, AC091965.1, NEMP2-DT, GABPB2, AK3, HDAC4, WDR26, SLC31A1, PCGF2, LZTFL1, SMOX, HEATR6, NRIP3-DT, GULP1, ENSG00000283241, CLCN5, LINC02980,
PEX11B, NME3, RPP21, C6orf141, HLA-C, AC017083.1, ANKRD33BP1, PTPA, FAT4, RNASEH2A, CDK11A, MCPH1, HMOX2, PUS7, SEC31B, MANEAL, MAP4, OSCAR, EFHD2, ROBO3, KIAA1328, ACAT2, WFS1, ZBED1, ENSG00000254271,
ZNF718, AC087741.1, AC020765.2, NRP2, MRPS30, MACROD1, TBCK, AC010487.3, CRYZ, H4C8, GAK, ENSG00000213904, CREB1, DNM3, ATIC, ENSG00000280987, CCDC91, TBC1D12, LRRC37B, GSTA4, ENSG00000283525, TM9SF2, ZFP69B, ZNF770, WAC,
TMEM135, GPR180, BLOC1S1, ZNF576, OTUD7B, ALKBH3, MIS18A, MAN1A1, MAGI3, ENSG00000234509, ENSG00000262481, POR, GTF2E2, USP33, HSD17B1, AC069185.1, RPL35, PPEF1, ENSG00000188002, AC005288.1, MAPK8IP3, LPGAT1-AS1, ZFP91, SPECC1, ZNF768,
ZNF503-AS2, SNORA63, MRAS, MAPK8, H2BC7, LAMA4, ACIN1, ENSG00000251445, NBPF25P, ENSG00000251298, CDKN2AIP, EHBP1, ZDHHC17, RPH3AL, AC012676.1, ACTR2, CRYBG3, AC006504.7, NAA50, SLC30A7, MAPK6-DT, DPH5-DT, RBBP5, DNAJC28, SAPCD2,
GNAS-AS1, TOP3A, C2CD5, SMARCD2, LHFPL2, AL035420.3, UBR5, WDFY3-AS2, PPP1R14C, MSANTD2-AS1, TRIP11, STX1A, AC134772.1, NPTN, MSL3, DNAI4, NOC4L, KIAA0586, UGCG, HMGA2, SLC12A5-AS1, AC087239.1, CHMP7, MICALL1, PRKCZ,
ZNF597, SLC27A6, MSH3, CBR3-AS1, MIR6077, RFWD3, COG2, ENSG00000256100, TRAPPC2B, YWHAH, RASSF3, PHYH, ENSG00000257379, MMP17, ARID1B, FAM217B, ENSG00000111850, FCHO1, MARS2, SDCBP2-AS1, PAK2, RAF1, CEP131, DKKL1, SEC22A,
AC124067.1, GLRX5, KLF10, ACACA, ENSG00000188850, RBM12B, GON7, SCN1B, NABP2, RPS29, ARRB2, C1orf21, AL162171.1, MPHOSPH10, FAM86B1, VSIR, RN7SL234P, ZNF441, SDF4, ZNF518A, RASA1, MTX3, AC105137.2, ERN1, FBXO16,
DGKE, MINK1, ENSG00000260874, HPS6, LAMTOR1, SQLE, EMC9, ENSG00000260537, PLIN2, LAMTOR2, GRTP1, KIF22, ENSG00000272146, AC084809.1, ZBTB9, ENSG00000235663, RNF115, ZBTB37, SNORA75, LMBR1L, CALM1, CLIC1, SPCS3, ENSG00000230955, INSIG1,
ENSG00000258017, ZNF33A, CLCN7, IGF2R, ENSG00000253669, SEC23IP, HIF1AN, UTP3, ENSG00000268400, CFAP410, CIZ1, UQCC6, TSNAX-DISC1, EEF1AKMT2, SUMO3, CEP63, ANKRD28, CNIH3-AS2, PVALEF, CNOT1, VPS29, MTUS1, RPL27, SLC16A10, CLDND2,
APTR, PTPN18, KDM6A, TMX4, CMAS, SLC30A6, MXD3, KIF23-AS1, ENSG00000264668, GYS1, EMC6, TRIM35, EPCAM, RNA5SP175, AC026202.2, CTBP1, TTC13, ELMOD3, MIR933, H4C2, RB1CC1, ENSG00000256108, INTS14, PDE4B, DPY19L1,
N4BP2, TSACC, ERCC4, RPL26L1-AS1, MIR3124, OSBPL1A, STX16-NPEPL1, STK36, AL645939.4, ENSG00000255568, RSRC2, NFKBIZ, FAM168B, ENSG00000276784, SSB, OSBPL11, ULK3, MRM3P1, OLMALINC, HEATR5A, TOP3B, FBXO45, MTARC2, AL445490.1, EBLN3P,
UNC5B, AL583722.2, CSF1, AASDH, TFG, ENSG00000280194, DHRS7B, ZNF587B, ENSG00000254308, ABCB7, EMSY, ARSK, COX8A, AC092119.3, PIGX, DCUN1D4, MZF1, ZNF761, API5, POP4, ENSG00000273217, PRKACB, UBE2F, ENSG00000224653, NT5DC1,
RIC8B, EAPP, ENSG00000231711, JAM3, MYL6, HDAC3, C1orf185, ENSG00000280161, APP-DT, AFG3L2, ZNF540, ENSG00000279865, EOMES, HMGB3P22, SRRM2, AUH, PIGS, AL451085.1, DRAM1, LOC124906712, DHODH, EFR3B, ADGRE5, PHOSPHO2, ZNF878,
VPS33B-DT, EP400, ALK, THOC1, LIN9, CWF19L2, PPT1, IMPA2, LINC00629, PCCA, KCNS3, POLR1G, ZPR1, LCMT1-AS1, HSPE1, U2SURP-AS1, C6orf47, AGK-DT, BX323046.1, FERMT2, FAAH, JAGN1, TSG101, MRPL58, GPR161,
TMEM183A, IFI27L1, ATG3, SAXO6, ENSG00000213888, STEAP3, SHQ1, SLC25A21, BEND6, MYLIP, MTCH2, MRFAP1, MEAK7, WNK3, HOXD10, AVPI1, STARD3, HDDC3, NDUFC2, ENSG00000255835, FAM8A1, PRKAB2, CBX1, DOCK5, MRPL39,
RNU7-113P, TMEM209, IFT81, SUGT1, PPP2R5E, MPC1, AGO3, CCT3, GRIPAP1, RBM18, PPIE, ENSG00000272894, ENSG00000237380, CEP70, ENSG00000262879, ZNF558, FAM81A, MIR7155, WDFY1, RNF24, ZNF341, ACYP2, FAT1, TTLL13, UCK1,
PYROXD1, WDR35, LOC101927259, VPS33B, TNFAIP8, NF2, PLA2G4B, TTLL3, ENSG00000271606, MSMO1, FRA10AC1, MAST2, TBC1D8-AS1, CIAO1, PTPN11, NPTX2, SLC35G1, RSRC1, RFK, CDCA4, GTF2A1-AS1, ENOX1, C11orf65, YAP1, AAMP,
ZNF781, SNHG12, MYOZ3, PARP16, TSEN15, ENSG00000264187, THYN1, STX6, RBM12, PRMT3, MAP3K13, PIK3CB, PAG1, PPP6C, AC005779.2, KHDC1-AS1, NEURL4, CLPP, TMED1, PLA2G6, ZNF568, ATP6V1E1, FBXO17, POLM, PCDH10-DT,
MANF, LMNB2, ENSG00000267002, RNPC3-DT, CTTN, HSPBP1, SLC35F6, LSM14B, SESN2, MACO1, BCRP2, PPP2R3C, LOC124903031, LMAN2, DMKN, ENSG00000256500, ALG13, MTRFR, SVIL, BLOC1S5-TXNDC5, FAM53B, ACYP1, USP2, USP21, TMEM168,
STC2, ZNF112, CREB5, MAG, ENSG00000197943, SRI, SCAMP1, TMCO1, AHSA2P, SEC61A2, ENSG00000267629, HEBP1, LCMT1, STARD6, RPL36AL, NDUFAF3, ENSG00000144785, EGR1, DDX59, DDX5, TSSK3, POLR1HASP, KLLN, ASB1, UBXN2B,
IFRD1, LAMTOR3, EXO5, ADAM9, ENSG00000265008, BCAP31, LLPH-DT, ENTPD6, SVBP, LPCAT3, ARID1A, KANSL2, SAP30L-AS1, ENSG00000272556, ATP2B1, OPRL1, ZHX1-C8orf76, BBS5, INSR, RRM2B, LARP1B, NXPE3, NSMAF, PI4K2A, ELOVL1,
ART5, ACSF3, ITPK1, MIR3678, MAHAC, PPP2R2A, FARP1, WDR97, SPAG4, PTCD3, ENSG00000273432, SGSM2, TIMM10B, KCNG1, PRELID1, UQCR10, PSME4, PRAME-AS, PPP1R21, LINC01816, ENTR1, NEU3, ENSG00000228312, SIPA1L1, LINC01993,
GUK1, CALML6, TAB2, ENSG00000234928, ENSG00000263063, NEK11, TM9SF1, ZNF700, BOP1, TNFRSF10D, ENSG00000233639, GNA11, LINC01143, MIR454, LMX1B, ENSG00000234695, MRPL52, STT3A, PHIP, GBX2, SH3BGRL3, SBF2-AS1, TEKTIP1, SRSF9, EIF2B3,
POLR3D, LRIG3-DT, CALCOCO2, U47924.1, SLC28A2-AS1, TSNAX, HSPA2, RBCK1, LRRC59, YTHDF2, MIR4787, DYRK3, ALAD, MTHFSD, CORIN, PLA2G4C, PRELID2, THAP2, KISS1R, CDC26, CD63, CAMK2D, DAGLB, SNORA13, TTI1,
SARS1, ZNF165, SINHCAF, IP6K1, CD55, MRPL2, MPLKIP, CD276, CUX1, HCN4, PSMA3, CNIH3, MAT2A, DHRS1, LGALSL, MTMR9, TMEM186, MAPKAPK5, REV3L, TRPT1, DGKH, C22orf46P, KLF6, SHMT1, LINC01315,
ABI2, RNVU1-22, PRKAG1, ANKRD12, NHSL3, RAB33B-AS1, AL138762.1, ZBTB11-AS1, NDFIP2-AS1, ENSG00000265262, GFM2, PROX1, POLR2M, AURKA, TFAP2A, MEGF9, TIMM23B, BX284668.6, LRFN3, ENSG00000280187, ENSG00000226856, PSMC3IP, RNFT2, SETX, H2BC11,
TM4SF18-AS1, ENSG00000234233, SCARB1, ZFAND5, ZNF16, ENSG00000133961, HTR7P1, CREB3L2, HTD2, AP000769.2, ADPRS, RPS21-DT, STYX, CENPS-CORT, NTMT1, ANKRD37, SOX9, RPIA, HOXD13, TUBGCP3, WNT3, THAP10, LOC105371062, TOM1, CRCP,
KAT5, LDLRAP1, SLC33A2, MAN2B2, AEN, IFITM1, RTTN, SPCS2, RAB5C, ENSG00000267446, SHLD1, ENSG00000260992, ACTN4, PWWP3A, PFKP, ZC3H6, TYMS, STARD4, MPP1, EXOSC10, RMP64, ADARB1, INPP4B, ZBTB7C, KAT2B,
AC010632.1, MRPL37, SNORD18B, RBM22, DMPK, ENSG00000258790, ARL9, ENSG00000258186, TMEM37, LAMC1, PALD1, TAOK1, YRDC, TGFB1, MSRA, AC068389.2, TIMM21, LRRC8C, PYCR1, RING1, XPO5, ZNF573, LOC107984948, TIFA, FAM156A,
NR3C1, B4GALNT4, DCXR, AL031848.2, SYTL2, C1GALT1, AKR7A2, GORASP2, MAPDA, ENSG00000226419, AKIP1, TGFBR3, ZNF232, SLC39A10, RGS7, AL391069.3, ABCF1, MIF, MKS1, ENSG00000230658, TOR1B, G3BP2, SNORA10, ANKRD17, PPP1R14B-AS1,
RPS2P57, TRIM68, VENTX, DMAC2L, RBM33, ENSG00000237021, AC100835.1, ATP5MG, NAA80, ARHGAP1, BAIAP2-DT, LOC124904890, ODR4, ZNF843, COX6A1, SP8, DEPDC1, NAA10, TBX4, RPP38-DT, RAB11FIP1, ADAMTS15, B2M, EPS8L2, WASHC5,
MIR6807, DNAJC1, RNU2-63P, ENSG00000259784, EEF1AKMT3, CHADL, NPIPB2, PYGL, PTGES3L, ZNF892, ENSG00000268173, GMDS, USP10, NCAPG, MTHFD2L, SOX13, TUBA1B, MGAT1, RAB3IP-DT, CKMT2-AS1, CPSF1, ZNF791, PPP1R8, APRT, ZFP3-DT,
HPS4, INTS2, ARL6, SKA1, VAMP3, COL19A1, UFM1, SPATS2L, VIPR1, C1orf56, ARRDC3, CTSD, ZDHHC8BP, SNORA57, SNORD22, RDH14, PLCXD2, PELP1, POLG-DT, RBBP6, DUSP10, MIR641, KAT6B, MDH2, MCM3AP-AS1,
OSTC, RABEP2, UBE2D2, HAGHL, BEX3, KICS2, QSER1, C4orf46, SKA3, NFE2L1-DT, ENSG00000232104, B4GALT4, SNX21, ZNF506, AC026691.1, PSMG2, ISL1-DT, LINC00467, GTF2F1, CCNA2, EVI5, SOCS3, AL356859.1, UBE2Q2, ECEL1P2,
PLCH1, SNUPN, FBXO34, DFFA, NAP1L4, MAGEF1, KIAA2013, AC133552.5, ZFAND2A, CDK17, POP1, LYPD5, WTAP, TYW1, G3BP1, ENSG00000274430, TRIR, MOB4, HYAL2, STIM1, SMIM26, ZBED8L, ENSG00000279473, SLC12A6, THAP7-AS1,
ENSG00000167774, HMGN3, LRATD2, CHD4, ENPP1, DHX40, NDE1, PPP1R7, NRSN2-AS1, PRPSAP2, COX11, TTI2, RPLP0, ATN1, TDRD7, BCL9L, RNF7, EFNA1, NANS, LRRC27, POLL, ARF5, EWSAT1, FBXO22, EIF4ENIF1,
SPATA13, LUC7L2, SPATA2L, SASS6, TOB1-AS1, RFFL, PABPC4, EHD4, ATP6V1D, AC092944.1, ENSG00000278334, AKAP19, HSPB9, PTMA, PKN3, CCDC59, THRB, HEXB, PLEKHB2, AC093620.1, SLC38A4, AP000347.2, EAF2, SNHG15, ESYT1,
TERF1, CCDC34, C7orf25, EXD3, TTC23L-AS1, CDK7, CDC20B, SHMT2, PCBP2, ENSG00000229947, KRCC1, SCP2, GAA, SMARCC1, FIRRE, NEK4, AC099508.1, ZNF195, DPH6, SMIM14-DT, METTL25, POMGNT1, AL392172.1, FAN1, GLCE,
MTMR10, LAYN, CCDC93, ENSG00000235159, ZBTB40, DDX21, SCN8A, DCAKD, DRC1, ENSG00000249240, POLG, MBTPS2, CD101-AS1, CHURC1, MRPS35, FAM227B, RAD9B, UHMK1, DYNC2I1, ENSG00000253618, AL139424.1, ENSG00000283411, ENSG00000272888, ITPR1, GRID1,
SNORD54, TMEM68, CBX5, RANGAP1, ENSG00000267265, AP001412.1, PPP1R11, MEPCE, PRKN, TSHZ2, CFAP20DC, LINC01730, POLR1C, POLE2, KIF4A, MAPKAP1, PRRG2, RAD52, MKLN1-AS, FAM133B, TFCP2, HDGFL2, IFT56, DPP8, SLC25A6,
ENSG00000253390, TRAF4, SRP19, AGL, TMEM42, POU2F1, ENSG00000258465, MCM10, ACTR8, TSEN54, ERCC6L2, ENSG00000243479, AC010205.1, LYNX1, CNTLN, PEX19, ENSG00000228638, B4GALT1-AS1, YBX3, MYO3A, RNF31, CDC6, ZNF786, LINC00839, CDS2,
SLC35H1, NOP56, SLC16A13, GINS2, PDLIM1, ZNHIT3, NUMA1, H2AZ2, PLEKHA1, ABCF3, MT1X, CDC42EP2, DYSF, COPS6, SEPTIN9, MAPK14, ENSG00000186448, ENSG00000255236, POP7, NSUN5, ENSG00000248101, ENSG00000258982, ZNF593, CADM1, METTL25B,
CEND1, C12orf60, ARIH2, NR2F2, ENSG00000260806, PRPF40A, NAP1L1, NUP188, SNRNP70, CABYR, CPAMD8, PTRH2, HLX, CSPP1, ENSG00000260735, ALDH9A1, PHF5A, PCCB, MRFAP1L2, PKP1, PHAX, ZNF839, PCNX4-DT, SH3BP1, IK,
AP001160.2, COG3, PUS1, NEMP2, MEN1, SFMBT1, TBC1D4, WRAP53, KCNH1, PGS1, AL691432.2, FOXD1, LMTK2, DDX20, LOC124900372, CCDC121, TYSND1, ANKRD13C-DT, PIGK, ZNF394, INPP5F, EXOSC2, FZD9, USB1, RPL37A-DT,
ZNF248, TSPEAR, LINC01229, ENSG00000279900, POPDC1-AS1, RUNX2, WDR37, SEPTIN7P13, ZNF695, AC020978.4, CSNK2A1, MDFIC, SEMA3G, TSPAN9, GEMIN6, TACC3, LOC124903629, SH3GL3, ZFX-AS1, AC011466.1, AC242426.3, FAM204A, USF3, ATG101, DTL,
SNAI1, NEIL1, PMS1, PIGP, RPL34, AZIN1, BRAT1, GPBP1L1, ENSG00000265428, H2BC12, H2AC9P, TBC1D5, PRPF38B, SPRYD7, MGMT, CCDC61, FCGRT, RRAGC, CCNT2, MIR4470, INTS9, TXLNA, RAB22A, ENSG00000268744, PLK1,
ATL3, SELENOW, PSTPIP1, STK25, SUPT3H, RB1-DT, ENSG00000244649, CCDC142, JMJD4, PTK2B, RPL28, DEDD2, HLCS-AS1, ENSG00000272677, TMEM232, PLXNB1, ENSG00000248121, ORC1, ITPKA, AC124283.1, RND3, DNAAF8, SERTAD2, JTB, RNF123,
HOXB7, RAPGEF1, RWDD3, NSUN6, GLUD1, ATP5IF1, ZWINT, ZSWIM8-AS1, EMC3, ALKBH1, GPX4, TADA2A, ZNF143-AS1, EML6, LRWD1, PKN2, ENSG00000233672, TRAF7, PARN, MCEE, AL139099.4, AP1G2, TMEM14B, ZFYVE9, ZNF519,
AC008764.6, LRRC8D, TET2, ENSG00000181135, TRIB2, MAP3K2, VPS8, LIN7B, POGLUT1, LOC124903670, HOXA11, H1-9P, ZNF708, BLOC1S5, RAB3IP, LINC02739, ZNF225-AS1, MTERF2, STIP1, RALA, LRCH3, MLST8, PLCD4, TJP3, ENSG00000255663,
PDZD7, CARMIL1, INTS3, PODNL1, AL162274.2, TRNP1, GFUS, MADCAM1, UBE2J2, NDUFAF2, PTOV1, COPB1, ENSG00000197912, NCOA7, PROSER3, EFEMP1, ALMS1, OAT, TES, ARHGAP45, SMCR8, INPP5A, MIR5692A2, CAMKK2, SPON1,
GADD45G, GDPGP1, EVL, COL25A1, CPEB3, RAB6A, EIF2B5, SNORD48, RBM28, USP38, ELL2, PPIL2, MOB1A, ERV3-1, PRAF2, AC011468.5, CIC, ISL2, CYTH3, SERPINE2, AC079174.1, CCT7, NOP9, GINS1, HOXA10-AS,
SLC25A11, LOC124905258, SNHG26, XRCC2, COPS7B, CEP76, ANKS1B, CD2AP, RAD1, BORCS7, WDFY2, FAM149A, RTN4, CLU, AL162713.1, SNORA64, CAMTA1, SAAL1, C18orf54, EPM2A-DT, HOXB6, ZSCAN2, SNORD26, AC117394.2, LOC127814295,
ENSG00000279227, LOC124903667, NPY1R, FBXL20, FITM2, SNX4, SF3B6, ZBED8, MAD2L2, DGUOK, ENSG00000236269, TNS2-AS1, RBL2, PANK4, NEPRO-AS1, PPP1R13B, IL6ST, SCOC, BAZ1A, KANK1, CCDC13, OPA3, TMEM208, NALF2, ECI2-DT,
SNORD14B, SURF4, ENSG00000258633, CIT, MIATNB, DENND11, KHDRBS1, ZNF579, BZW2, MAP7D3, R3HDM2, BNIP1, NSMCE3, BTBD9, ZC3H14, AC080013.5, SCARA3, AC105020.2, RAB11B-AS1, ZNF688, ENSG00000233902, NDUFV1-DT, ENSG00000279708, MRPS2, EPAS1,
GPX3, ARHGAP40, SNRNP25, CACYBP, ACO2, DESI1, GRK4, AP000894.4, C14orf119, CEP104, SWT1, PFDN2, MBOAT1, LIX1L-AS1, ENSG00000275646, SNRPE, ENSG00000280571, CTDP1, TNFRSF10B, ZNF2, ATP23, ALG2, CBX8, PRR13, MAVS,
SLC12A4, PEX26, PORCN, PTGR3, HSP90AA1, ZDHHC14, ERMARD, METTL13, FGD6, CDK11B, SRRM1, HERPUD2-AS1, CNKSR3, PDK3, AC008738.1, CDHR2, LINC01194, USP5, STX2, SLC25A51, FAM114A2, YIPF2, SAP30BP, AK4, RINT1,
MIDN, PLXNA3, C11orf71, SH2D7, ZDHHC9, AMMECR1, CUL4B, CAGE1, ENSG00000258636, DTX1, HNF4G, AAMDC, CYCS, RAB30-DT, RNF34, AAGAB, AC010913.1, BAG3, C5orf24, ENSG00000260778, SMTN, VASH1, RRBP1, LOC102723566, ENSG00000247049,
STARD5, FXN, PHLDA2, MYSM1, SFXN3, MALT1, LOC105274304, AC012184.1, RGS20, IL17RB, GSTO1, PCBP1-AS1, VIRMA, PABPC1L, MARCHF6, PLXDC2, MCOLN2, AKR1D1, DERL3, DENND10, ORMDL1, MLF1-DT, RNF169, TUBB4B, APOLD1,
MIR4449, CBX3P2, UQCR11, ENSG00000235010, TPD52, HK2, WDR25, REST, WWOX, RPS15P6, PHACTR2, TRIM32, CDIPTOSP, AK7, WBP11, NFIB, DPH6-DT, SP3, TAOK3, RALGAPB, MIR6781, PRPH, MAD2L1, TOP2A, ENSG00000259522,
BBS4, VTI1A, NET1, ENSG00000227543, CAPS2, APC, IVD, METTL22, KDM4C, IFI6, ZNF692-DT, VPS26C, MAPK6, ANKRD20A18P, STX4, OSER1-DT, OXTR, TIMELESS, ENSG00000260093, DNAJC18, C3orf38, PGLS-DT, MIR425, MAP3K7, SMPDL3A,
ATP13A4, PACRG, LIME1, KDM7A-DT, TSPAN14, FLYWCH2, ZNF561-AS1, SRFBP1, EWSR1, HSPA9, ZC3H7B, CHMP4A, C9orf40, UBAC2, EPC2, ZNF354A, SLC35B4, AC006449.6, ZFP14, ENSG00000116957, ZMYM2, RPS26, LOC105371083, LYPLA1, C15orf40,
FKBPL, PXN, IGSF11, RPL29, FBXL12, MOCS3, KMT2B, TRAF2, ASH2L, NCS1, AC114488.3, ADD1, ARL2-SNX15, ENSG00000251604, PEX13, FBXW5, RARS1, CAPN7, B4GALT3, REPS1, TOR2A, FAU, SRPK1, CHP1, IFT70A

Factor: DCP1A (decapping mRNA 1A)
